GO term: parathyroid gland development
Species: Gallus gallus
Database: Gene Ontology annotations
Description: The process whose specific outcome is the progression of the parathyroid gland over time, from its formation to the mature structure. The parathyroid gland is an organ specialised for secretion of parathyroid hormone.
Identifier: GO:0060017
Parent terms: is a gland development; part of endocrine system development
Aspect: biological process
Evidence codes: IEA electronic annotation

Genes annotated directly (1):
- GCM2 (glial cells missing homolog 2): involved in, IEA
